# lnc-Sox5 (long independently transcribed non-coding RNA 2566)

Organism: Homo sapiens
Source: LncTarD

Positively regulated targets (2):
- IDO1 (indoleamine 2,3-dioxygenase 1): Colorectal cancer, tumorigenesis(+);cytotoxicity(-); PMID 28632999
- ELAVL1 (ELAV like RNA binding protein 1): Tongue cancer, interact with protein, tumorigenesis(+);tumor growth(+);apoptosis process(-);cell cycle(-); PMID 28371600
